Organism: Macaca mulatta
Source: Gene Ontology annotations
Aspect: biological process
Evidence codes: IEA electronic annotation

Genes annotated directly: involved in, IEA (4):
NUP62 STIL CPAP SASS6

Further genes annotated to more specific terms (6):
CCDC15, CEP120, CEP295, POC1B, PPP1R35, VPS4B

GO term: positive regulation of centriole replication
Any process that activates or increases the frequency, rate or extent of centriole replication.
Identifier: GO:0046601
Synonyms: up regulation of centriole replication; up-regulation of centriole replication; upregulation of centriole replication
Parent terms: is a regulation of centriole replication; is a positive regulation of cytoskeleton organization; is a positive regulation of cell cycle process; is a positive regulation of organelle assembly
Regulates: positively regulates centriole replication
Child terms with annotated genes: positive regulation of centriole elongation (7)
